Organism: Homo sapiens
Source: TFLink, small- and large-scale evidence (part 3 of 4)

Targets, continued:
PARM1, LEMD3, OSBPL2, PID1, INPP4B, GLYATL1, NR4A3, RNF139, ZSCAN2, ZEB2, KIAA2013, MEIS1, ZNF688, IRF9, BAIAP2L2, ERBIN, CD247, PLEC, MSL2, KCNIP2, NOP2, OSBPL7, GPR108, ZNF354C, TPGS1,
FAM120B, GRM4, ADRM1, BARX1, ALDOA, HELT, ACTN2, GPR35, TNKS, TEX14, SF3B1, PNP, SLC25A47, CNOT2, SLC38A11, UBE2E1, ZBP1, NPR1, DAPK3, NUP85, HSD17B8, USP11, KDM6A, CCNL1, BMP8A,
RELCH, FLVCR2, CFAP44, CALCR, PTDSS2, SLC25A27, ZNF467, RTN1, KAT2A, GPATCH8, LRRC1, ZNF263, CCDC88C, UBE2Q1, ZMYND15, ZBTB2, ZFP57, TOPBP1, MCM10, MX1, MAP4K4, SHISAL2B, RPL22L1, CNGB1, USP6,
CTRB1, PTER, AURKAIP1, BRINP1, POU3F1, DCAF12L2, SCARA3, CNPY4, TRNT1, MRPS28, NGB, MCOLN1, SEPTIN9, ALDH3B1, EXOSC1, RABL6, KIF1A, SETD5, TMSB10, TMPRSS6, SGCA, LIG3, COL5A1, VAV3, KRT5,
TMEM187, CDK5, DENND5B, FADD, SFMBT1, CXXC5, HUNK, LYPD4, PPP1R14B, ARL2-SNX15, EGR4, ADIG, PDXK, SFTPD, ZNF782, IL15RA, CCDC40, SH2B2, SGMS2, LIX1L, MARS1, FAM78A, SYS1-DBNDD2, ZSWIM4, ADCY7,
CARTPT, RPP25, EDEM1, UNC5C, TMPRSS13, SP4, XPO7, FOXD3, AP5Z1, RPS16, BCL2L14, DYNLT2B, CDC42SE1, RPL37A, ADD1, SLC35F5, RASL10A, COPE, FOXRED1, CAPN13, SLC26A5, EHHADH, GGT7, KCNK9, CCDC160,
NCF4, TRAPPC2, CABLES2, R3HDM1, NUP205, PIM1, MUC12, SNED1, DDX3X, SLC9A5, TGFB3, NCBP2AS2, MARCHF8, NDUFB10, ATP6V1E2, WDR73, VARS1, PER2, ZNF622, CHST12, HNRNPH1, EEF1AKMT4, GDAP1L1, PTPRQ, ZNRF4,
YAE1, FAM89A, PPAN, SPATS1, BMAL2, MLXIP, PUDP, RAB3C, HDC, TBC1D17, DNAJA4, DCPS, MPZL1, TMEM89, GPAT4, CAP2, HGH1, SIX1, FDX1, GABRA1, TOX, FAM20B, TRIQK, SLC25A45, BEX1,
IMPA1, FBXL9P, CEBPB, SAMD8, PACSIN2, CSE1L, TMEM91, TEX2, MRPL28, BSX, CIC, PCDH8, EPS15, FIP1L1, BSPRY, ADAMTS4, GNG2, AFG3L2, HERC4, ZNG1C, PDK4, SOWAHC, PLCD1, ZNF707, TSLP,
PLXNB3, MTCL3, ASPHD1, FAHD2A, MYO1C, IFTAP, PMS2, TBCC, ZNF250, INKA2, RNFT2, ZNF570, ARID5A, FGF19, PSMA3, CANX, CRYM, HELZ2, C1orf21, ARMC7, NEK8, PABPN1L, SLC29A3, HIF3A, DCUN1D3,
IRX2, HNRNPA2B1, TLK2, CYP4F11, TTC39A, MVB12A, ANAPC4, INSIG1, NLGN1, IRF1, TNFRSF13C, BCL2, TAMM41, MYO1B, PRKAR2A, CAD, ZNF260, KCNT2, CDK2AP1, LFNG, MIMS2, INTS4, TBK1, HEG1, GPX4,
VAX1, FSTL5, STK31, HLA-F, UBL5, SF3B2, CACNA1C, RRN3, KBTBD13, HS3ST4, CGB2, S100A6, DMRT1, COMMD9, CHAF1B, PCBP4, CBX5, OMA1, HOMEZ, COX16, SLX4IP, HGFAC, TBC1D31, NOP16, USP18,
MCU, CRYBG1, COX6B2, BSCL2, ABHD3, CIBAR2, CABP7, TANC1, STXBP5L, NEMP2, COPS7A, SLC45A4, GMFG, ATP5F1E, RBM24, LGALS3BP, CPNE5, MYL9, EFS, PNKD, SNAPC3, ARID1B, AACS, IL4I1, FAM47B,
ANO1, ZFR, MYB, KIF5B, SMPD2, DUSP7, TMC2, RRAGA, M1AP, MFAP3L, TBX6, KIT, GNG12, PLCB2, SRF, GORASP2, TET1, TRIB1, TOM1L1, C11orf68, CCDC6, DDX55, TIPRL, SERINC4, PODN,
ATL1, SLC5A1, PNLDC1, DYNC2I2, REM2, KLHL20, SAAL1, TEPSIN, MYD88, CAV2, ARL10, SNTA1, RASA3, GALNT11, UQCR11, MFN2, PDGFRA, TMEM87B, COQ9, RBM44, KCNK1, WDR48, CRYBA2, GIMAP5, TLL2,
TSTD3P, ZNF107, NSDHL, NAA40, LRP3, EIF4E3, ZBED6, CHRDL2, ABAT, ARID3B, UBFD1, CREG2, PDZRN3, TOR1B, KIFAP3, MROH8, SSRP1, PGAM5, TTC9B, MRPL11, GGCT, SCUBE3, HEXB, TFB2M, HDIP1,
KRT79, PARVB, WNT1, PCDHAC1, CRACD, AREG, ZSCAN32, ICA1L, SGCE, CCDC92, SEC14L2, COXFA4L2, RAB34, ITPA, PPP1R3G, HBEGF, TMEM41A, CES4A, PLXDC2, DDA1, RAB14, ADAM19, MCEE, MARVELD2, TCF23,
TRPT1, MACROH2A2, MCM3AP, KRIT1, MCMDC2, CS, TFAP2A, CHST14, TENT5A, CIB1, CENPQ, PIGT, GAS7, PRKAB2, ARL1, PIK3R1, PSG2, CMBL, PKD2, AP1G2, SCRN2, ERN2, DERL2, GATA3, MIGA2,
ZNF526, DDX56, TEX264, GRIA2, RRM1, LRRC8A, KDM4C, TMEM123, SOX5, CARINH, IRX3, TCAF1, FAM221A, ABL1, KCNJ3, GRP, PPP1R12B, MTCH2, NFU1, NKRF, CTU2, ZMYND8, UBE2N, PTGFRN, NAA30,
CNTNAP3B, CIMAP1D, OAZ1, SAP25, GPX7, STT3A, SRSF12, ATP8B4, TRIB3, SLC38A9, RMDN3, PPIF, ANAPC2, COA5, GPATCH1, ESCO1, MRPL22, C11orf97, DUSP13B, ZNF713, TMSB4X, LETMD1, ZHX2, TOMM6, ZNF286A,
GNMT, C19orf85, ACER3, ECE2, RPL9, RIN3, SH3TC1, SLC1A6, TSPEAR, OSGEPL1, C8orf82, COL9A3, NUP37, TIGD5, EXOC1, ICAM5, WDR12, WSB1, TTC6, VDAC2, ETS1, ARHGAP10, PRR15, CTC1, GLE1,
TMEM200A, NDUFAF4, FBXL13, PSMB6, TPGS2, CRB2, ZNF846, ABCG4, DDX43, MIER3, MRM1, OSR2, TBCB, REV3L, ZNF678, YIPF6, SPATS2L, PXK, ASTE1, COG2, FAM47E, MOCS3, RABAC1, PIGP, SERPINE2,
KLHL29, NPC1, EEF2KMT, PHF13, PRMT7, INTS7, IGFALS, TSG101, PIANP, ZNF667, PTGR1, SAE1, LIMD1, CHRNB2, PDF, CASP2, RIN2, SMC2, MRPL4, FNIP2, ARL3, CLDN3, RGS14, LDLRAD4, HMX1,
ZNF830, TSTD1, ADCK5, PEX1, MTMR10, KLK7, NRROS, GRIN2A, RAB3GAP2, ANXA4, PCBD1, TMEM135, TNFAIP2, POP5, CYCS, GDPGP1, EEF1A2, LDOC1, TKFC, ELP4, SCAP, DBF4, OLFM2, GMPPA, HACL1,
SLIRP-OT1, ZNF426, UBE2I, ZPBP, TELO2, AFAP1L1, IPO9, HSP90AA1, KRTAP12-3, PENK, ZNF350, CAMK2B, CENPH, SLC16A10, FAM50A, TGFBR3, CUX2, SLITRK3, STYXL1, LIN54, KLHL25, GOLGA5, WDR25, SLC24A4, TUBA3D,
PDSS1, STAT2, INSM2, FAM174B, FLT4, FKBP14, ADCY8, AARD, CNOT1, TMEM150A, MDGA2, FBF1, INTS12, MTUS1, CLMN, AOPEP, PLPP1, MPDU1, UBE2O, PPRC1, NEMF, MED17, C4orf33, GSDMB, PTPN4,
COL11A2, BRD1, PLLP, LRP2BP, UBE2Q2, MEF2A, RSPH1, NDUFA9, PRKCI, GPS2, CNBP, TGFBR3L, CPPED1, GANAB, LAPTM4A, XRN2, RPA1, ZNF527, SLC75A1, LSM10, ROBO4, SPCS2, RPL14, TBCEL, BPIFB6,
CFAP53, ZNF18, MAP3K11, CALY, CYB561D2, KIF17, OTUD7B, PJA1, SIX3, ZNF174, SECTM1, ALG11, OCRL, POLR1G, RUSC2, CIAO3, P3H4, RNPEPL1, SNAI2, SRSF1, ZNF540, SH2D3A, ZFHX4, USP45, RASGRF1,
ANKRD60, LYPD5, TMEM80, DENND5A, LRRC14, PURB, SSU72, ABHD16B, ATAD3B, CNIH4, ADAM22, MACF1, HES4, DENND1A, GIPC2, NR1D1, RPA3, HNRNPUL1, TAPT1, NSA2, OLFM3, MUS81, KDM8, MAPK10, GPR101,
UNC79, MRPL57, GIGYF1, PIGZ, ACTMAP, RNF130, XIAP, SPTY2D1, DIP2B, TAL1, METTL22, NUDT17, LOC101059915, METTL27, ITGA3, LENG8, KLHL42, CAPN10, TNPO3, NUP210, PIK3C2B, CCDC137, TSSK6, RFWD3, ILK,
GTF2IRD1, PFN1, FAM162A, MAP7D1, CD200, SEC22C, TSSK3, TMEM231, HIBCH, IL17RE, FSTL3, TMEM97, PNMA8A, RNF8, PTPN13, TOMM5, NFKBIZ, HOMER3, TEF, HYPK, GRAMD2B, DLG1, RNGTT, GLYATL2, SFR1,
ZNF200, GDPD5, MVP, H2AX, CDKN3, PRR3, NKAPD1, MAGEA4, RBBP7, RPS9, TRAM1, ERP44, SLCO6A1, SP100, LHX9, MARCHF2, ABCB6, EIF2S1, HYDIN, GPX1, GAB1, ZSCAN22, OPRL1, DCST2, FAM220A,
SH3PXD2B, TMEM95, KCNJ10, PPP1R37, CATSPERE, TIMM50, BGLAP, CCNJL, ARHGAP23, AKAP8L, MMS19, IDH2, KDF1, NDUFB7, ASCC1, QSOX2, SSH1, NOL11, NRM, MESD, CASTOR1, CRELD2, LIMK1, DOT1L, MAJIN,
NEXN, S1PR4, PPFIBP1, ITSN1, ZNF594, ATP2C2, TGFB1I1, COBLL1, DMTF1, PHF21B, NPR3, EEA1, SPATA21, LARP4, COX14, WDR81, TLE4, MEDAG, TSPAN9, MMP25, ZNF546, PCNX2, SEMA3G, PMF1, SLC4A5,
TSEN34, FBXW7, KMT2A, LIN7B, SMYD3, CHMP2B, FOXP2, CARHSP1, PDLIM3, TSFM, OCIAD2, PARP2, CYP2D7, TBR1, FASTK, PALLD, PIP5KL1, PTTG1, SYN2, OR5M10, NTRK2, ADM5, MPP2, TSPAN12, FYN,
PAQR6, TMEM250, ZNF578, RPL7A, GPR146, EFCAB7, VPS26B, KLHL2, ZNF565, FLRT3, ECHDC1, GYG1, FOXP1, METTL25B, DNAJC7, TLN1, UCMA, DAB1, SRP9, ASB2, KLHDC4, MMAB, FSIP1, TPRN, CXCL12,
GTF3C6, PGAM1, FEN1, CD248, USH1G, FAM131A, UGT1A1, NRIP2, SLC26A10P, ANKDD1B, SMAD3, PSMD3, STMP1, NUDT3, TMEM229A, NID1, P2RY1, FAM149B1, NOL3, C2orf69, FAM20A, CCN5, SYNC, TBPL2, SARS2,
RSPRY1, PTBP3, HAVCR1, RBFOX2, RAB5C, IHH, EMILIN2, DNM3, HES1, WTIP, KIZ, SREK1IP1, ERVK3-1, SLFN5, HOXA3, SYT10, LIPA, METTL13, PROSER2, RET, ALKBH7, PALB2, ABHD14B, EYS, LEFTY2,
CDK2AP2, SLF2, REXO4, MAMSTR, FGD4, C1orf146, AP1AR, CATSPERD, RSBN1, UPF1, GRWD1, PURA, CNMD, ANKRD13C-DT, YPEL2, IFT22, FBXO3, YTHDF3, DSG2, CNTNAP2, GLIPR1L2, MRPL15, TRMT61B, FADS2, SLC35D1,
ZNF580, PHF3, HTRA1, NUDT5, PPP6R1, MALRD1, PBLD, SAP30, AMOTL1, PLEKHA5, POFUT1, GTF2E1, WDPCP, SERPING1, CKAP2L, MEMO1, IRGQ, SNX27, PIH1D1, SH3RF2, ZMAT1, TAFAZZIN, RNF144B, TRAPPC2L, AGBL1,
PTAR1, GDF5, VTI1A, REC8, AMIGO2, TK1, TMEM107, CERKL, JUN, PANK4, ERG, IFT38, PPP2R2C, RBIS, ARHGDIA, TMEM116, TBCE, PDE4B, MAPK8, IRF2BP1, LRRC57, SSR3, SFPQ, TSPAN15, AIRE,
LAMA3, PDK3, ATP6V0E1, CDV3, TMC4, IRS1, CEACAM5, PRSS12, PEX5L, TMEM175, CES2, PSEN1, ST7L, RAMP1, RASL10B, LSR, METTL9, WSCD1, AGA, MIA3, TUBGCP5, PKIA, OPA3, ZNF839, DUSP12,
TSKS, PJA2, DNPEP, RRAGC, CCNG2, TDRD12, FN3KRP, AURKA, SRSF8, USP31, DOCK9, GMEB1, ZNF536, MTHFR, LIAS, ERCC6L, LRBA, RAB3B, LCMT1, ZNF423, SUPT16H, ZNF322, CDK1, RHOA, ZNF444,
IQCN, DFFB, POLR2E, C18orf54, GMPR, C6orf136, ZNF571, TVP23A, PAAF1, MT1HL1, VWA5B1, CCN1, DCUN1D2, PTPRD, PAWR, RLF, HTATSF1, FARSA, TSHZ2, PVALB, ZIC4, RPS20, SLC35E1, SV2C, CARD14,
CRIP1, H1-10, FADS6, CCDC59, ACP6, CORO7, CLMP, NHLRC4, MTCH1, SPR, DCP1A, PIK3AP1, SMPD1, RPS18, ZNF106, TARBP2, PIK3CD, ECE1, MTOR, PHF11, XYLT2, GRM8, INHA, UBAP2, HRH3,
USP37, CHRNA7, SNRNP70, MRPS5, VSX1, MRPL46, AGBL2, FOXA2, PFKM, SLC2A10, ZNF691, TBC1D25, MAPKAPK5, ATPAF1, FDXR, GPR37L1, RBM17, CSGALNACT1, ARHGAP19, RRAGD, TMCO1, B4GALT2, TMEM35B, FRAT2, DDX19A,
SPEF1, B3GALT4, GFAP, CC2D1B, NDST3, EXOC8, ARPC5, CNOT10, LRFN4, MCRS1, PSTPIP2, DUSP14, UBXN1, KDM4A, PRAC2, PERP, ZNF618, TEKT1, PNPLA3, ZSCAN31, RGS22, CTTNBP2NL, DERA, SERTAD4, AHNAK2,
CHP1, GABARAP, CHMP5, STIM2, STON2, TAMALIN, ID1, CRACDL, TMEM121, TAF9, RPL6, SYP, CHRD, NFYC, CLTCL1, GPR85, RPL17, DXO, ECHDC3, NMRK2, GSN, SPESP1, GAMT, ATP2B2, PON3,
NR2F1, UNC119, ACAP2, RNF214, ELMO3, SGCB, C10orf53, CIMIP2C, KLHDC3, CCM2L, FAM227B, BCR, TMA7, HSPA2, GCNT1, ANAPC10, ZNF57, HMBS, SGPP2, CCDC138, SCNM1, TSNAXIP1, MARCHF3, ZNF783, MEX3D,
KCNAB1, HOXA9, SLC43A2, CEMIP, ADAMTSL4, STAG1, UACA, KLK4, KPNB1, SSUH2, P4HA2, OSBPL10, WDR24, PDZD8, DNM1L, STIP1, KCTD10, KCNH4, NKX2-3, DNAJA1, MED23, GIPC1, TMEM266, PSMD13, RNF225,
WDR11, FBXO48, ADRA1A, RPUSD3, ERF, TCERG1, VCF2, DSC2, PPM1B, PCDH7, RBMXL2, NBPF1, PBX2, ITPRID2, AANAT, PROS1, EFCAB6, MYL12B, LPGAT1, GTF3A, ZC3H4, HEYL, CIMIP1, H1-5, BCAT1,
SLC38A5, GSE1, MTHFD1, AMIGO3, DNM1, KRCC1, PRAG1, PLXND1, RNF170, NUTF2, PTPN21, LRIG3, PRRT1B, VAMP2, POU3F2, SLC44A3, ADPRHL1, EXD3, RSRP1, DNMBP, APBB3, PATZ1, DNAH1, IL12B, GEMIN5,
SCG3, STOML2, ERO1A, ZNF697, INO80E, ESRP2, MINK1, TXN, PDE3B, BNC1, DRC11, TRPS1, UBN2, KMT5B, PCDH19, CLIC3, CDH15, RAB27A, MST1R, PLPPR2, XRCC3, ATPSCKMT, GK2, NAF1, UMAD1,
PCYOX1, GNG11, ZDHHC6, BAZ1B, CNOT7, ZFP82, HEY2, CDCA3, SRMS, FITM1, FBXL7, S100A3, LBR, RPL26, GPR137, KIF13A, ING1, LRP12, MRFAP1, SKP1, NDUFB3, MYO15A, MNAT1, OGFR, HTR5A,
ZFP69B, DMKN, CNTNAP5, GRK1, KPNA2, METTL1, MAML1, PUS10, NDUFB6, PTGDS, RDH10, TMEM233, SCPEP1, EIF2AK4, MDFIC, TUBB4B, SP5, PWWP2B, CSNK2B, APOB, KHNYN, ST8SIA2, TTBK1, RGL4, ZC3HC1,
SLC6A15, IGHG1, METAP1D, GTF2E2, ICMT, ZNF473, MAP2K2, SLC17A8, SLTM, INPPL1, CEP76, CCP110, ETF1, SAMM50, FIBCD1, CDK3, MCPH1, SDR39U1, PDZD7, ZDHHC21, KCNK7, DDAH2, FAAP24, TZMP1, CERS2,
NUP188, SLC36A4, PPP3R2, RTL8B, GIPR, HSPA5, TMEM63C, CHRNA5, MTERF2, CAPN7, USP49, CHST5, TRMT10B, CFB, IZUMO1, SEC24B, KLC1, SLC22A4, LAMB1, FOXG1, NSG1, ACYP2, RAB3D, LDHA, CD74,
CACNA2D1, BRD10, ACAT2, RPL23, FOXN2, HIPK1, DCAF17, UTP15, DCAF15, BEND7, CNOT11, SDF2L1, TMEM92, UBALD1, DRAXIN, SPCS1, IFT74, MIB2, PROSER3, DUSP28, PCDHGB4, SKIC8, CAPN8, FOXB2, FAM193A,
CPS1, BCL7A, LRRC42, LRIT1, KLF5, TMEM179B, SNX11, ESR2, HTR2C, CREB5, GALNT6, GTF3C5, THAP11, SPEM3, HELQ, STMN3, ESD, CYP27C1, SNCAIP, DPH5, FOXN1, NOVA1, NCAPH, ARHGAP11B, ABHD11,
GAREM1, TMEM14A, CMTM4, KRT19, SLC35D3, SLC30A6, PRX, CERCAM, HSD11B1L, TTYH1, MYO15B, CCDC126, SNN, ZNF334, NUPR2, GTF3C2, ZNF501, TSEN15, PAIP1, SLC47A1, CLCNKB, WNK1, PNPO, ITGA4, PIP5K1A,
PROC, SMYD2, MCMBP, ANKMY2, CENATAC, FLOT1, MIER1, LRRC73, RFPL3, C5orf47, AP3B2, FAM78B, PXDN, SCMH1, KIF21B, ATOH1, RNF26, UBA5, COX7A2L, PXYLP1, UROS, GTF3C3, C7orf57, ZBTB5, FGFR1,
RNF7, AP5B1, CBX7, SAT2, ANAPC5, PRKAR1A, MRAP2, ENOX2, CTSC, PRLHR, NDUFS8, ZNF41, CELF5, ERVMER34-1, SBSPON, RSRC2, ZNF142, CDK5RAP3, HTRA4, LAT2, C1orf52, HLA-DPA1, GLI4, USP22, ETNPPL,
ATP5F1A, MMD, PHKG2, EME1, MAML2, CENPB, FGF9, NDUFS2, ARIH2OS, DCAF13, SULF1, BCCIP, NKX1-1, RPLP1, PLEKHA1, CLN3, AQP6, PAFAH2, BCORL1, LRRC61, EPSTI1, FGF2, ADAM12, LACTB, CABP4,
THRB, TIPE2, ANKRD13A, SIK2, RINL, RHOD, PELI2, BAD, INSL6, BBLN, EREG, EPS8L3, OOEP, MATN2, TRIP10, ACP2, ARK2C, UBA3, BCL2L1, MBP, SLC6A20, CCDC62, SNAPC1, LRRC8E, COL4A1,
LRRC4B, LMLN, SLC25A5, CLPTM1L, UTP3, ZNF331, ASPH, KCTD12, UBE2K, CIAO2A, TMEM215, SLC13A3, MKI67, KIF11, PLEKHA8, PTGS2, NDUFAF3, IL1RAP, PCNA, LHFPL5, ZSCAN29, IARS1, CACNG1, CCNK, RCAN2,
NDUFA10, TIMM13, PCMT1, COPS9, LARS2, TM7SF2, MSH5, FOSB, KIF5C, SLC26A8, STAMBP, PARN, RHBDD1, ZNF559, YIPF5, LRRC23, SLC25A25, FZD10, IDUA, TNFRSF11A, YME1L1, ZNF558, GEMIN7, NSD3, NMD3,
RPL32, COPS5, ZNF341, HORMAD1, DBR1, HPGD, CLEC1A, ALDOC, G3BP2, TRPM4, CCDC77, CALB2, PSMB7, H2BC17, EDF1, UPB1, CHKB-CPT1B, DPH2, SPRY4, DLEU1, RPE, SH3KBP1, GNAI1, PSENEN, MLLT3,
REPS2, KRT17, KANK4, CLPTM1, RCC2, RAB28, ITPK1, PHACTR2, ADAD2, NFKB2, RMC1, PAPOLG, SRR, FOXF2, WASF2, TRIM35, DMRTC2, RASSF4, TGFB1, RNF123, NDUFA13, TEN1, ZNF771, DYNLT5, WDR20,
SKA1, CYP2S1, SLC5A6, TRAM1L1, ARL13B, SIAH1, CARD9, GEM, PRPF3, RBBP8NL, ZNF735, TMEM234, ZNF180, NPHS2, ANKRD31, KLHL11, WIPI2, SGO2, SEL1L, CORO1B, EMX2, OTX2, MXRA8, RRM2B, DNAAF4,
TRAF2, HDLBP, SLC25A51, SOX9, CFAP300, DUS2, NKAP, SHQ1, CMTM7, GEMIN6, GUCA2B, TIGD6, MCTP1, REC114, RPS15A, STX8, PRKDC, RPP25L, FKBP8, NR1H2, DDX19B, MSH4, AP3D1, TERF2, DCAF16,
EIF2B4, PAPOLB, ZNF345, TEX22, BMPR2, GJB2, CASC3, ITGB2, TPSG1, ARHGEF10, PANO1, HSPA4, ANKRD34B, DDX39A, MAN1C1, BBX, ZNF20, SDHAF2, UNC93B1, HSD17B12, INSM1, FAM204A, VKORC1L1, VOPP1, SMARCE1,
RABIF, TBC1D14, NRAS, RUBCN, TAF1D, SRI, NT5DC2, SNAP47, LETM1, COL24A1, SMURF2, NT5DC1, SGK3, MTPN, LMBR1, PDHX, GRIA3, PDE2A, EIF2B2, AASDHPPT, DCAF11, TLR2, G0S2, POLR3F, STRN3,
C19orf12, ANOS1, PIGF, ARFIP1, ARMC6, COG4, LSG1, THEMIS2, PAICS, FXYD2, PRPF31, COG5, RASA1, FTHL17, CHSY1, LLGL2, NUP93, DNAJB5, ZNF414, WDHD1, TNS2, ELP2, ESYT3, CNTN2, ZNF780B,
PRR36, DNAJC1, CUX1, AGBL3, AK6, FBXO15, LTBR, SF3A1, MAP3K4, CEP89, FRMD4B, SFXN3, GLRX2, MATN4, PRDM9, LCLAT1, PAAT, ADAMTS19, SLC8A1, RBAK, MAP4K1, LAMC2, SGIP1, ZFP37, TIGD4,
CCDC74A, EXOSC6, ANTKMT, ANKIB1, TMEM101, MGME1, USP27X, SLC38A4, NOX5, MAPK14, GPR4, UBE3C, PPP5C, STAC3, IGKV6D-41, KIAA1586, AAK1, CLPSL2, PCDHGA6, FOXB1, RHBDL2, SLCO3A1, COMMD8, MEPCE, NR1I2,
LRRC24, SLC35B3, C19orf25, PTH2, KCNJ6, PADI2, MT4, CDKN1B, SNRPD1, AKT1S1, PDCD6IP, EED, TEX261, PGBD5, DRGX, ART3, KCNN3, RNF216, GNPTG, BCKDHA, ATAD2B, PTPN6, RILPL2, PPP1R9A, SLC25A23,
TIMM29, SNX32, SRPK3, SHH, FIBP, ACTG2, TMED9, TRIM44, WDR45, DKK1, WDR91, SSC4D, GPT, BLTP3B, AFAP1, GOSR1, MS4A13, STEAP2, REPS1, ENTPD2, PLXNC1, DNAJC21, ATM, SLC22A23, NELFA,
EFL1, ZNF860, BRD2, GUCY1B1, SERPINH1, DNAH8, GCM2, CDK20, SKAP2, SLC6A17, EIF4G2, CNIH3, ITGA7, CDYL2, ZMYM6, MARCKSL1, BATF3, CAPN1, PSMA8, SIPA1L3, DNAJC3, FLT3, GON7, ZC2HC1C, LBX1,
IGF2BP3, MUC5B, FOXD1, TMED4, TUBA4B, USP36, LAMB2, FAM76B, XBP1, TNRC6A, B4GALNT3, CHRM1, POT1, ADGRE5, HK2, BTAF1, CCT6A, TMEM68, H2AC14, KDM1A, HSPE1, KBTBD8, ZFPL1, SLC22A8, NUDT8,
CYP46A1, WASHC2C, ABCG1, ASXL3, LRRC37A3, GPRC5C, PECR, SP1, IQSEC3, UNC45A, THBS4, CCDC60, GDAP1, PSMB9, PTGER3, B3GNT3, TNS1, MOXD1, KRT20, SPHK2, CCNDBP1, CGGBP1, SHLD3, UGCG, FOXK2,
DCLK3, DPP3, AVEN, APPBP2, ZNF544, TRAIP, TCEA3, RAC3, FUS, SYMPK, POLR3G, TRIP13, COG3, CSRP2, RAG1, GATA2, CBX4, MMS22L, PET100, VIPAS39, GOT1, ACOXL, DUOXA2, RGS7, CCDC66,
TSLIG3B, PET117, PITPNA, SHOX2, RHPN1, RNF40, ISY1, SBNO2, ENTPD5, KCNQ4, BDNF, TUBE1, HMBOX1, EHD3, PERM1, PCYT2, VAV1, LIMA1, FRMD8, APBA1, FOXA3, ETS2, CIAO2B, ZNF446, CEP192,
FAM135B, DLX2, TNFRSF8, SNX15, ANKRD45, ANK2, CTU1, DUSP16, CEPT1, NOSIP, BRINP3, LRRC9, CTNNB1, PCNT, GLMP, SLC6A18, MKRN1, TFDP1, BACH1, NFIA, ISCU, GNG3, ZNF572, TMEM132A, SORD,
CLDN6, AK7, UFL1, TTC3, PRKRA, AKAP19, NAB1, SNX5, CACNA1H, RAB22A, SNX8, CPLANE2, DNPH1, NR4A1, MBLAC1, C11orf96, ARHGAP44, DHX9, NFATC1, EIF4A1, TWF2, HEATR1, PRELID2, SPI1, SLC50A1,
CNGA4, KIAA1217, NREP, BUB3, ITGB1BP1, ZNF518A, EHBP1L1, GLT8D1, PEMT, PPP2R2D, EIF4E, UBE2W, FCRLA, SPSB2, RPS23, S100PBP, NUFIP1, KMT5A, PNPLA8, TRIM4, AMFR, PEBP4, ZNF121, ARRDC3, CARMIL1,
ENSA, CEBPA, GDPD3, PITX3, SLC9D1, SCN4A, SNRNP35, GRHL3, MARCKS, DIDO1, CLEC2L, KLHL35, HMCN2, HACD3, LHX6, KBTBD7, LRRC34, ERICH6B, NECAP1, HRK, MTFR1L, NUDT9, H2AZ2, SAR1B, FRAT1,
SOX21, DOCK10, DHCR7, EPG5, NENF, YJU2, TRIM60, ANG, COX18, COL4A2, ZNF845, PNMA1, CDC123, TERF1, BTBD9, MYRIP, MRPS22, APLN, GARNL3, PHC1, FNBP4, ARHGEF26, PPIL2, ATL3, MAP2K6,
ADAP1, ITGB3BP, COASY, UBXN10, FOXN3, KMT2C, MREG, SMG5, NABP1, PALD1, ESPL1, BSND, MAG, ENO3, SHF, UCN2, ANKRD12, CHFR, ZNF579, NEFH, FRZB, LRRN1, NAPEPLD, CUEDC2, NOCT,
ALDH6A1, ACADVL, ATXN1L, C19orf73, FAS, PPP1CA, PRADC1, VEPH1, CA10, ZBTB35, PPT2, ZNF283, RALB, FANCD2OS, TRERF1, KNTC1, NANOS1, MDH2, GTF2B, UTP4, CNN2, SPTLC2, CDCA2, FOXJ1, SPRED1,
PLA2R1, GRIFIN, SLC16A7, ZSCAN1, ZWINT, NFASC, KDM3B, BCS1L, ZNF98, ADPGK, RBM25, TPP2, HDAC3, SHOC2, ZNF441, ARMC1, KCNA3, SRRT, IVD, RP9, RPS6KL1, RCN2, UBQLN4, CCER1, ARPIN-AP3S2,
NPW, POPDC3, C1GALT1, STING1, FANK1, ZFP30, CSNK1A1L, HS3ST3A1, CNTRL, PRRT4, GGA2, P4HA3, PRDM1, POFUT2, YLPM1, PTGES2, BCL2L2, ZNF267, CBL, ROCK1, ZNF672, FAM25A, AKAP7, DLGAP1, SCAMP3,
ATP6AP1L, CDAN1, BCL2L13, FXYD5, TMEM154, TWIST2, NOL10, EIF3B, MPV17L2, IRAK1BP1, NHEJ1, C2orf76, RGMB, PLEKHO1, PCOLCE, AZU1, AKAP10, VPS41, RDH14, PLEKHG1, ZBTB39, RNF166, MTMR9, LPCAT1, PDCD5,
HADHA, ARHGAP40, CSAD, AMN, BCKDK, BLVRB, SLC16A13, NIBAN2, C1orf53, WFDC1, GAS2L1, YPEL3, MTA2, BEND6, S100B, IL40, CIMIP5, GRAMD1A, POGLUT2, TAF15, ZNF285, PELI1, KANK3, KCTD21, RARS1,
LATS2, DPY19L4, JAKMIP1, MT1H, SZT2, HPS4, SCAND3, TRAJ42, TAF2, TENT5D, ZFYVE27, ZFAND5, SEPSECS, CGAS, PNMA2, NOAZFP, KNOP1, TST, ZCCHC14, OGA, ARPC1A, CLDN10, SUPT5H, ABHD2, SOFU1,
KNL1, ZCCHC7, VSIG8, SLC35D2, CCDC185, QSOX1, CEP55, NME5, ZMYM1, MYBL1, SH3BP5L, NPM1, ZFAND3, ATP5MC1, USP46, PIAS1, TNFRSF19, NUDCD2, PLAAT5, PPP3CC, PRKD3, TBXA2R, TMC6, BCL3, KITLG,
TALDO1, KIF3B, TDRD15, NDUFAF7, SOHLH2, ZSWIM7, NUCLEOLIN, STAU2, RIBC1, MORC4, GLB1, TMEM63A, MSMP, PSMG4, PACSIN1, U2SURP, MIPEP, ZFP64, PPFIA1, DOK5, ABCA8, ZNF500, MFSD6, PARD6A, EFNB2,
INSYN2A, PGAP6, LITAFD, SLC22A17, TGM1, CHPF2, EIF4G3, MMP23B, RBFA, CNTN5, RNF175, EPRS1, CTCF, DERL1, B3GALT5, CYTL1, PYGB, COPS7B, CALM1, LRP1, CA9, NUAK1, WDR19, ZNF525, STIL,
BIVM-ERCC5, ZDHHC12, KPNA5, SIRAL1, FAM187A, RABEPK, PRRG3, PRSS57, P2RY8, CBX3, SIRT6, TMEM64, ABLIM2, EXOSC2, SNRPE, SLC25A29, ZNF600, SSR1, ALG6, MRPS31, ATP5F1C, DDX1, MEIKIN, ZNF256, FOXO1,
TIE1, FAM110B, PHF20L1, APC2, NPAP1, RFTN1, NTSR1, FGF4, ZNF701, PTPN18, UTRN, ANKRD10, GGA3, MTERF4, TIGD3, ZNF623, DNASE1L2, MEGF8, AGBL5, KIAA1755, LIG4, YIF1B, EXOSC10, DHDDS, KLHL18,
TIAL1, TTC5, CUTC, FBXO34, ZMYND12, NCK1, CMSS1, HTR6, SON, NRSN1, TMEM54, CDC42BPB, NQO2, PKD1, SUPV3L1, STX10, RASSF10, APBA3, ALOXE3, TEDC1, FAM120C, SURF2, IFT80, ZCCHC17, PDK2,
CYP24A1, RASSF5, SNF8, PRSS51, CCDC175, AMBP, CDC20, BTG2, PARD6B, FAM241A, RIC8A, VGLL2, CNDP2, EXOC6B, MIDEAS, GCKR, ID2, VEGFC, MICOS10-NBL1, ARPC4-TTLL3, SLC29A4, DDHD1, DVL1, ZNF583, ZFP62,
HDAC7, IQUB, NPHP4, TCAP, AP1M2, MRPS23, HSPA9, COL8A2, PLA2G2C, WNT9B, ALDH1L2, SHCBP1L, ATG9B, ASMTL, SPATA32, BLTP3A, PSMD4, DNAJC5G, CFAP90, MZB1, LONRF1, WNT5A, ELOA2, VASH2, FAM216A,
GRAP2, LMTK1, VPS33B, HEMK1, MAPK1, DMBX1, SPIN1, JCAD, POLR3D, RAB11A, LRRC59, CYB561, ATF3, POLR2J, ONECUT2, CLK3, POLR2A, VIPR2, OPRK1, HSPA1L, PTGDR, UGT8, LAMTOR2, EDC4, C14orf132,
TMEM167B, PDE8A, ATG3, ZNF574, HDAC11, NUDT16, BPHL, UTP23, DSN1, OGFOD1, FBXL4, LASP1, ARL5B, ZCCHC4, SLC24A2, BNIPL, DZIP3, TAF3, DNAJC13, DKKL1, SLC35G6, NPR2, NCOR2, CYP26B1, GPR160,
CCDC102B, LGMN, MANBAL, IGFBP5, SMARCC2, MTNR1B, DIO3, MAZ, SUN1, SLC30A4, TTC24, MAT2A, C22orf23, SETD2, FAM76A, NDST2, BBC3, IL6ST, YKT6, PTCD1, IGFN1, MARCHF4, VMA22, TECPR2, ADAMTSL3,
RGMA, PRRX2, SEC31A, GEMIN8, MRPS25, SACK1G, PAF1, FLT1, GATA5, EEF2, CTSW, CSMD3, MAPKAPK3, AGPAT4, GJC3, ALAD, GRIK3, GNB1, TTLL9, AUH, FAHD1, CIB2, HELZ, EPHA7, GLRB,
DBNL, KASH5, CEP295, SCX, IRS2, PRPF40A, CDK4, SDHC, ESAM, SCN8A, ATP8B3, RPS29, PDIA3, ZNF746, UNC93A, NKX2-6, INO80B, MTHFSD, TUT4, NBPF9, COL7A1, PCDH17, IFT27, HMCES, STX1A,
PA2G4, ALKBH4, TMEM204, BTF3, TUB, MFSD12, SPRED3, DOCK2, USP15, MED20, FAM219A, SMARCAL1, IQSEC1, TXNIP, DELE1, RMI2, CNR1, LYPD2, NFKBIB, MOSPD2, SLC9B2, RIPOR2, NRIP3, ROBO3, CPNE7,
FOXD2, RAD54B, PSMB5, EOLA2, C2CD4B, ZFP1, SLC12A1, DNAJB6, YPEL1, TIMP2, ATP5MC2, LRIG2, HPCAL1, POU4F2, SOHLH1, TTC7A, ANKRD46, NAP1L4, CUL3, CABCOCO1, CDHR2, TJP2, NEMP1, DPP10, BHLHE40,
TSPYL2, ARSJ, ROMO1, LRRC71, CAPS, YIF1A, PEX39, CLDN18, TRUB1, ZNF300, CRYBB2, GAPVD1, HOXD8, SND1, TMCC2, RNF4, RGS19, CUL4B, MINDY4, PSMA5, GPR152, PTCD2, KRTAP17-1, KDM2A, PDS5B,
ITSN2, DNAJC6, FAM168A, ZNF518B, ARMH4, LARP4B, ING2, ZNF689, FGFR1OP2, GP1BB, STK11, CXCL1, RAB5B, TRAM2, KIF25, ZFAND4, TSR3, KLK15, TMEM70, G3BP1, ZNF276, SLC38A6, DRAP1, MRPL27, PTPN11,
SUSD5, SUZ12, PMP22, COL4A3, NFE2, USP24, SLC29A2, RIPK1, NEK6, PRDX5, FAM229A, PACC1, ALDH7A1, TPST2, ANP32B, UCN, ZBTB37, SRCIN1, PLD1, MTHFD2, GSG1L2, F2RL1, H1-8, ETV7, RC3H1,
LSM7, AVPR1B, ATOX1, GRHL2, UAP1, RAD51B, LMNB1, WDR43, ST3GAL3, ULBP2, IGLJ1, CASKIN2, NARS2, CHMP1A, AARSD1, ABCF1, LRP2, PCDHB13, CREBBP, SLC2A8, SMCHD1, TMEM98, ATRAID, ATXN3, ZNF669,
GTPBP1, RUFY3, BORCS6, ALG12, CREB3L1, SFTA3, ADAMTSL1, RNASEK-C17orf49, APOLD1, KIAA0040, ELAPOR2, PTPRO, FAM120A2P, FAM163B, GINS3, ZNF211, MTMR4, TMEM178B, TRPM1, ST6GALNAC2, POLDIP3, ANKRD16, SLC12A6, INKA1, MAB21L1,
THUMPD3, PRELID3A, NEIL1, YOD1, USP6NL, SARDH, MDS2, SFI1, CTSV, PLEKHA4, KLF3, PRKX, HASPIN, COMMD1, EDNRB, AKR7A2, ITGA2, MXI1, AQP1, KLHDC8A, TMEM150C, ST3GAL4, ALOX12B, SUGCT, F8,
C2orf81, HSF5, FRG1, TLNRD1, SVIP, COG6, ARHGAP17, SEC14L1, OXR1, OPCML, POLE, TRA2A, LDLRAD3, RC3H2, SEMA6D, HMGB3, GSR, SULT6B1, MAB21L4, CCDC28B, RNF44, NKD1, RTN4, SF3B4, PARD3B,
GCSH, SIT1, ZNF202, KCNN2, ACVR1, SYT8, RNF152, SLC6A13, ADGRL4, HSPA12A, GUK1, EVC2, PLCL2, PPP4R1, ZNF529, PIM3, EML5, NUP214, ATCAY, ITGB3, PHF5A, RAB31, MTMR2, DENND4A, CYP26C1,
HHATL, GDAP2, SHISA8, LNPK, RAB40C, GSTO2, PIF1, HSPA1A, C4orf36, SLC6A7, CHD2, SELENON, PLEKHA3, ZNF589, EVX1, SEC31B, LPAR3, ZFP41, GVQW3, INS-IGF2, CLDN15, MRAP, FBXO11, ANXA11, PNMT,
EXOSC5, METTL21A, POLR2D, ACADL, GLIS2, EXOC3L1, DENND2D, LOC440313, ENTR1, PON1, PSTPIP1, RBMX2, CACNG6, CCDC107, PUM2, LEF1, AMER3, RNF24, PHYHD1, CNPY2, INPP5B, RAD23A, WDR82, AXL, HYAL2,
SPRY1, CYP27A1, SPMAP2L, NCKAP1, TIMP1, TIMM22, GRIN3B, APBA2, ZNF114, SLC35F3, HNF1A, AKAP17A, CCDC61, RAF1, CDK8, RBM12, LPCAT3, BCL2L12, NLN, NGFR, INTS9, EIPR1, PTEN, SWSAP1, PPIB,
BMP7, CHMP4A, CLOCK, FCSK, ZNF714, MSN, CSF2RB, PSMC5, PAK1, PRKCD, NIM1K, MB21D2, DYNLT2, VWC2, PTHLH, H1-0, PFN3, UPK2, EGR1, PRRG4, GTF2A1, CHRDL1, FAM219B, FOXE1, CDC25B,
ZNF836, NR2F2, IRF2, LRRC4C, PSMD2, POMP, TPT1, CD99, RECK, ZIC5, INSC, EI24, BCAP29, LCOR, USE1, KCNJ9, TATDN3, EGFL8, VSNL1, PMIS2, PDZRN4, CIZ1, METTL18, DENND2B, REST,
IGHD3-9, ZNF641, APLF, ZNF383, LRRC10, C12orf57, RASSF8, SH3GLB2, CPEB1, KATNIP, RASA4, LIPT1, TUBA8, MRPL10, TRPA1, CCDC86, GABBR2, MDM4, EIF6, MECR, ENOX1, CLDN23, YES1, COL1A2, SSTR2,
PPP1CB, DYRK3, MCL1, SNX33, ASCC3, BUD23, NAA35, CENPA, QPCT, ARHGEF38, MX2, SEPHS1, HIF1A, TBC1D30, C19orf84, DNAJB12, FERMT2, TMX2, OVOL2, SCML1, SMAD4, ABCA2, CFAP20, PRR35, ZBTB38,
RPL13A, LRRC3, NDUFAF1, PLPP6, RO60, DPAGT1, EPN2, HECTD4, TMEM67, CCDC154, FZD7, CHAF1A, FRYL, KCNN4, NKX2-2, BARX2, ZFAND6, PLCL1, LOXL4, SRRM1, PDAP1, AHR, RPS8, GCSAML, PGAP2,
ATP5MJ, ZNF7, CHID1, MCM4, ARHGAP22, CCDC87, PPM1M, EIF5A, PLA2G6, PSMA4, TAGLN2, CACNA1S, PLEKHM1, COL22A1, TERB1, ASB7, ZNF287, BRI3, ACSF3, NAPRT, CKLF-CMTM1, CREB3L4, PTGER2, RAB37, INPP5F,
FDFT1, ZNF785, NIPAL3, BTBD3, ADGRB2, ZNF804B, CD164L2, ANKDD1A, MTERF3, LNPEP, TENT2, OPN3, PLSCR1, SFT2D3, HSPB6, PLCH1, NBEAL2, TMEM253, DHX29, ALCAM, TPD52, PFKP, UBE2F, CCDC85B, SKAP1,
ADAT2, NHERF1, PEA15, DCAKD, PEX16, TMEM88, PCGF5, RHCE, UNC119B, PTPN14, PTP4A1, C1GALT1C1L, PRMT8, SDCBP, ADAMTS15, GALNT4, SSNA1, CCNH, LAMP1, SACK1D, FRS2, ACTB, BLM, ADGRB1, SLC67A2,
HTATIP2, CCDC47, PGRMC1, ZNF573, RPP30, EXTL3, PRDX6, CATSPERG, RNF215, ZNF616, ADAD1, RNF208, VSIR, LIMS1, TTLL8, DDX41, COBL, CCDC88A, TMEM260, PAK5, ABCC12, IRX5, TMEM132C, EPC2, NR2C1,
TRIM47, BMP1, DNAH9, KCNG1, CALCA, CATSPERT, H2AJ, BOLA1, FRS3, SQLE, AIG1, CHRND, HIGD2A, ALKAL1, LY6D, SDF2, HBP1, TTBK2, SPTBN4, KL, PDCD6, TMEM255B, ZC3H6, DOK7, ZNF417,
GMPPB, CLMB, SPOUT1, LAMTOR4, ELF4, CLEC17A, CCDC121, IRAK4, POLE2, MOB1A, CACTIN, ACSL6, TLE5, SEPTIN8, VIPR1, SRP14, KCNIP4, OXLD1, FAM8A1, IL11, STAG3, TBC1D1, HYCC1, COTL1, TMEM138,
SGSM3, TMEM169, RPL31, MRPL1, TLX2, IL27RA, WDR59, OGFOD3, STK3, STAU1, GABRE, MAPKAPK2, IQSEC2, NCOR1, ABCB9, KLHL26, CCDC85A, DRAM2, SPECC1, ORC4, TCTN1, HACD4, ZNF792, SEMA4D, PDIA4,
TDRKH, NOP53, C1orf174, CFAP92, SLC6A19, SQSTM1, KIF22, CACNA1D, CD164, TRPC3, SDHAF3, GOLGB1, SLC47A2, OSGEP, FBXW2, SNUPN, PNPLA5, ZNF784, TKT, PDHA1, C5orf24, LRP8, RPS28, PHLDB1, COX4I1,
RBM15, SNX25, MITD1, MGRN1, MRM3, PTH1R, C17orf113, MRPL54, HAGHL, ZNF140, GDPD2, TDRD7, KCNK10, YJEFN3, ZNF451, IKBIP, PRR12, MSI2, BRD3, FYB2, ZNF585B, CLPS, TXLNG, TMEM132B, BOD1L1,
RPL36A, RAD21L1, GALNTL5, ZNF396, NEDD4, CWC22, TOM1L2, NAA20, MRGBP, TMEM50A, TLE6, ITGA9, RTTN, VPS4A, QRSL1, CENPS-CORT, PNPT1, PKN3, PDLIM2, PLCXD1, SLC25A30, SUDS3, MPPED2, PRR4, CD99L2,
F7, NES, FKBP1A, GOLIM4, ETNK1, SMIM32, ZKSCAN2, QSER1, MRM2, NUP133, KRT32, AVPI1, IL5RA, PITPNB, FNDC8, ITGB5, OAZ2, VCF1, PTPRZ1, NHSL3, TTC33, L3MBTL4, CYP2R1, LDB3, UBE2C,
PAXBP1, SVIL, AGER, COL2A1, PIGO, RGS5, YIPF4, SMARCD2, LRWD1, TIGD2, VPS37D, FKRP, ODAD1, PTPRF, EMID1, PLCD3, FAM237A, RAB9A, MARCHF5, FBXL18, TES, RBM38, CCDC17, CWC15, SNRNP27,
NPAS2, HAP1, CHD6, SOAT2, HSPA6, PLEKHG6, NUMA1, C1QTNF12, WASF3, CFAP221, RUFY4, ZNF677, ERCC1, INAVA, SCN4B, FREM3, TIMCC, FBXW4, CD40, RPUSD1, CCDC194, CLASRP, TRIAP1, SEPTIN1, CCNO

Transcription factor: HEXIM1 (HEXIM P-TEFb complex subunit 1)
